trigeminal ganglion development (GO:0061551)
Mus musculus, miEAA, GO Annotations indirect mature

microRNAs (44):
- mmu-miR-5122
- mmu-miR-1187
- mmu-miR-466f-3p
- mmu-miR-30d-5p
- mmu-miR-30c-5p
- mmu-miR-200a-3p
- mmu-miR-149-5p
- mmu-miR-700-3p
- mmu-miR-543-3p
- mmu-miR-146b-5p
- mmu-miR-124-3p
- mmu-miR-297b-5p
- mmu-miR-540-3p
- mmu-miR-30a-5p
- mmu-miR-297a-5p
- mmu-miR-15a-5p
- mmu-miR-759
- mmu-miR-694
- mmu-miR-362-3p
- mmu-miR-146a-5p
- mmu-miR-3082-5p
- mmu-miR-1928
- mmu-miR-466i-3p
- mmu-miR-466k
- mmu-miR-466l-3p
- mmu-miR-23b-3p
- mmu-miR-466e-5p
- mmu-miR-466a-5p
- mmu-miR-384-5p
- mmu-miR-1894-3p
- mmu-miR-466i-5p
- mmu-miR-23a-3p
- mmu-miR-24-3p
- mmu-miR-30b-5p
- mmu-miR-466p-5p
- mmu-miR-297c-5p
- mmu-miR-466d-5p
- mmu-miR-466l-5p
- mmu-miR-221-3p
- mmu-miR-30e-5p
- mmu-miR-222-3p
- mmu-let-7b-5p
- mmu-miR-329-3p
- mmu-miR-665-3p
